Organism: Homo sapiens
Source: miEAA, miRTarBase mature

microRNAs (30):
hsa-miR-103b, hsa-miR-1226-5p, hsa-miR-124-3p, hsa-miR-1304-5p, hsa-miR-3126-5p, hsa-miR-3194-3p, hsa-miR-335-5p, hsa-miR-4510, hsa-miR-4533, hsa-miR-4747-5p, hsa-miR-5196-5p, hsa-miR-548an, hsa-miR-558, hsa-miR-5691, hsa-miR-584-3p, hsa-miR-603, hsa-miR-6127, hsa-miR-6129, hsa-miR-6130, hsa-miR-6133, hsa-miR-6728-3p, hsa-miR-6734-5p, hsa-miR-6805-3p, hsa-miR-6828-3p, hsa-miR-6834-5p,
hsa-miR-6875-5p, hsa-miR-767-3p, hsa-miR-8080, hsa-miR-8485, hsa-miR-9500

microRNA set: GSN
